Organism: Aspergillus nidulans FGSC A4
Source: Gene Ontology annotations
Aspect: cellular component
Evidence codes: IBA biological aspect of ancestor

Genes annotated directly (1):
- cbfA (putative CBF/NF-Y family transcription factor): part of, IBA

GO term: CHRAC
An ISWI complex that contains an ATPase subunit of the ISWI family (SNF2H in mammals, Isw2 in S. cerevisiae), an ACF1 homolog, and additional small histone fold subunits (generally two of these, but Xenopus has only one and some additional non-conserved subunits). CHRAC plays roles in the regulation of RNA polymerase II transcription and in DNA replication and repair.
Identifier: GO:0008623
Synonyms: chromatin accessibility complex
Parent terms: is a ISWI-type complex
